Transcription factor: ZNF727 (zinc finger protein 727)
Species: Homo sapiens
Database: ChEA3 tissue library, lung
Content: genes co-expressed with the factor in samples of this tissue

Co-expressed genes (300):
OR13Z1P ZNF676 NLRP3P1 OR13Z2P NUS1P2 TMED11P ZFP90 RP11-21I4.2 FTCD CSAG2 AACSP1 RP11-611L7.2 FAM91A1 RP11-746M1.2 CEACAM20 AC090774.2 ZNF841 VN1R85P RP11-21I4.3 SMC1B OR7E12P ZNF883 PLK5 DHRS2 BNIP3P39
VN2R19P MEIOB FBP2 C1QTNF9B CTD-2285G11.1 ZNF560 ZNF528 CPSF1P1 ZNF736 AC092835.2 BNIP3P24 ADAM21 CTD-2331H12.5 PCDHA7 PCDHA3 RP13-492C18.2 MTCO2P32 ADAM20 C1QTNF3-AMACR RP11-1281K21.2 CSH2 RP11-27I1.4 RP11-20I20.1 RP11-496H1.1 SMIM10L2A
CDRT15 AGAP13P TRIM26BP ZNF525 RP11-250H24.2 CTD-2331H12.8 HNRNPDLP4 CT45A8 OR7E101P DUXAP8 AC009120.3 CCDC196 ZNF137P ZBTB45P1 RP11-182J1.14 PCDHA2 PDZK1P1 RP11-715L17.1 RP11-551L14.8 BNIP3P22 IFITM4P AQP2 RP11-167P23.4 PFN1P4 MED28P8
RP11-508N22.9 ZNF732 RP11-754I20.1 AC010642.2 AF186192.5 RP11-141C7.2 ENPP7P4 RP13-210D15.4 ALX3 TNNI3K OR2A42 RPL23AP34 RP11-368M16.7 RP11-84A14.6 RP11-672F9.1 GPR79P RBBP4P2 BAGE5 MRPL35P3 AC131097.4 AL450992.6 ARL14EPL RP3-511B24.5 ZNF550 RP11-346J10.2
OR5BK1P RP11-848G14.2 XX-FW81066F1.2 RP11-403P17.5 DEFB109B DPYS RP11-131M6.1 HMGN2P28 CYP4A26P KRT8P47 RP11-690I21.3 RP11-481L19.2 MAEL RP11-481L19.3 OR2A1 BMS1P3 CLDN34 RP11-741G21.1 ZNF761 HTR2C RP11-402G3.5 RP11-403I13.4 MOCS1P1 ENPP7P7 RP11-477J21.2
OR6U2P OR52H2P CTC-312O10.2 RP5-1173I20.1 CDRT15P1 HOMER2P1 RP13-228J13.10 GRIFIN BP-2171C21.2 NIPA2P1 RP13-210D15.9 CLCP1 DRICH1 HCG22 ENPP7P5 RP1-172H20.4 CTC-250P20.2 BCRP1 FAM25BP LGALS9DP OR10AB1P AC007272.3 AC004381.8 FAM25A PFN1P3
RP11-727A23.8 FAM74A3 RP11-73B2.6 RP11-123K3.4 OR52V1P BMS1P21 AC018696.1 AC243587.1 HMGN2P5 ZNF730 NUP210P3 SPINK7 TEX15 OR8T1P AC055876.1 RP11-303G3.6 RP11-23J9.7 IGHVIII-38-1 OR5E1P RP11-403I13.9 RP11-100G15.12 ETDB RP5-937E21.8 RP11-263F14.3 TMED6
RP11-402G3.3 REG3G OR2C3 PTP4A1P6 RP11-586K12.13 YTHDF3 PPIEL OR6E1P RP11-576N17.3 FAM238A FXYD6-FXYD2 OR5BT1P ZNF733P CCL27 FAM151A RP11-589M2.1 KRT18P60 AC005779.2 AC007283.4 AC073464.7 ULK4P2 PFN1P6 CTC-527H23.1 RP11-613H2.1 RP11-15B24.3
PCDHB15 GPAA1P1 RP11-478C6.6 OR56A7P PGBD4P3 BMS1 PAGE5 GS1-124K5.8 RP11-192N10.2 OOSP1 RNF17 RP11-644F5.15 SAPCD1 ACSM5P1 TCAM1P RP11-166N6.3 OR56B4 PFN1P8 RP11-382B18.5 COX7BP2 BMS1P7 UGT2B17 OR5BA1P CTD-2649C14.1 HCG27
MBL3P CT45A9 RP11-157L3.6 CU104787.1 NXF2 RP11-113C12.4 GTF2IP6 RP11-12A20.4 PCBP2P1 ZNF702P CTD-2313N18.7 RP11-795F19.5 RP11-506K19.1 GOLGA8M AC018804.6 RP13-644M16.4 RHOXF1P1 RPS21P4 RP11-55J15.2 SIGLEC22P ZNF512 AC073135.8 CICP6 RP11-343C2.7 NBPF8
VENTXP6 C14orf180 PARGP1 SPATA20P1 RP11-815J4.6 RP11-231C14.6 AC093063.2 UBA6 LAP3 PLGLB2 PLGLA PCDHGA2 RP11-605P22.1 RP11-752G15.4 LY6L ANKRD20A17P RP4-777O23.3 RP11-369J21.13 RP11-645C24.4 E2F4 RP11-702H23.2 TSSK1B MRPS6P2 RP4-665N4.4 RP11-274B21.13
RP11-23J9.6 RP11-58C22.1 DPPA2P4 VPS11 MICE RP11-686G8.1 RNF186 IGHE RP11-344E13.1 PPP1R2P4 COX7B2 PRIM2 AC010547.9 CYP2G1P SLC25A15P4 RP11-74M13.5 TUBA3E RP11-322N21.2 RP11-505K9.4 RSU1P3 RP11-343C2.9 ANKRD62P1 RP11-50E11.2 RP11-184J23.2 UGT2B10
